Organism: Homo sapiens
Source: miEAA, miRWalk GO mature

microRNAs (9):
- hsa-miR-92a-3p
- hsa-miR-215-5p
- hsa-miR-26b-5p
- hsa-miR-335-5p
- hsa-miR-375-3p
- hsa-miR-1301-3p
- hsa-miR-221-3p
- hsa-let-7b-5p
- hsa-miR-192-5p

microRNA set: GO0048172 regulation of short term neuronal synaptic plasticity
